spontaneous skin ulceration
Mus musculus (genes given as human orthologs), Harmonizome dataset MPO Gene-Phenotype Associations

unpredictable appearance of skin lesions, usually with inflammation (Mammalian Phenotype Ontology, MP_0001209)

Link: http://www.informatics.jax.org/searches/Phat.cgi?id=MP:0001209
Set type: phenotype
Association: gene-phenotype associations from phenotyping studies of knockout mice
Measurement: association by various assays depending on phenotype

Genes (23):
- AHR (aryl hydrocarbon receptor)
- CLIC4 (CLIC family member 4)
- COL5A2 (collagen type V alpha 2 chain)
- E2F4 (E2F transcription factor 4)
- ERRFI1 (ERBB receptor feedback inhibitor 1)
- FADS2 (fatty acid desaturase 2)
- FN1 (fibronectin 1)
- IKBKG (inhibitor of nuclear factor kappa B kinase regulatory subunit gamma)
- ITGB2 (integrin subunit beta 2)
- LAMC2 (laminin subunit gamma 2)
- MPZL3 (myelin protein zero like 3)
- NAGLU (N-acetyl-alpha-glucosaminidase)
- NEIL1 (nei like DNA glycosylase 1)
- NFKBIA (NFKB inhibitor alpha)
- NFKBIZ (NFKB inhibitor zeta)
- PLCB3 (phospholipase C beta 3)
- PSTPIP2 (proline-serine-threonine phosphatase interacting protein 2)
- PTCH2 (patched 2)
- PTPN6 (protein tyrosine phosphatase non-receptor type 6)
- RBL1 (RB transcriptional corepressor like 1)
- SCD (stearoyl-CoA desaturase)
- TOM1L2 (target of myb1 like 2 membrane trafficking protein)
- TP63 (tumor protein p63)
